GO term: trans-Golgi network
Species: Dictyostelium discoideum
Database: Gene Ontology annotations
Description: The network of interconnected tubular and cisternal structures located within the Golgi apparatus on the side distal to the endoplasmic reticulum, from which secretory vesicles emerge. The trans-Golgi network is important in the later stages of protein secretion where it is thought to play a key role in the sorting and targeting of secreted proteins to the correct destination.
Identifier: GO:0005802
Synonyms: TGN; trans Golgi network
Parent terms: is a Golgi apparatus subcompartment
Child terms with annotated genes: trans-Golgi network membrane (3)
Aspect: cellular component
Evidence codes: IBA biological aspect of ancestor; IDA direct assay; IEA electronic annotation; ISS sequence or structural similarity

Genes annotated directly (3):
- nramp1 (natural resistance-associated macrophage protein): located in, IDA PMID:16445684
- rab14 (Rab GTPase): located in, IEA
- yipf6 (Yip1 domain-containing protein): is active in, IBA | located in, ISS

Genes annotated directly: is active in, IBA (30):
ap1b1 ap3b-1 ap3b-2 ap4b1 apm1 apm3 apm4 arl5 arrL atp9b DDB_G0269368 DDB_G0271664 DDB_G0274261 DDB_G0274803 DDB_G0279059 DDB_G0279493 DDB_G0281401 DDB_G0281693 DDB_G0282873 DDB_G0283229 DDB_G0284763 DDB_G0285677 DDB_G0286699 DDB_G0292506 DDB_G0292610
DDB_G0293128 DDB_G0293628 mrrA rab32C yipf5

Genes annotated directly: is active in, IBA | located in, IEA (4):
- rab32B (Rab GTPase)
- DDB_G0289755 (hypothetical protein)
- DDB_G0283177 (hypothetical protein)
- rab32A (Rab GTPase)

Further genes annotated to more specific terms (3):
spiA, DDB_G0279489, DDB_G0293284
